# spermatogenic failure 54

Organism: Homo sapiens
Source: Alliance of Genome Resources disease annotations
Evidence codes: IAGP association of genotype and phenotype

A spermatogenic failure characterized by male infertility due to oligoteratoasthenozoospermia, with markedly reduced sperm counts and severely reduced or absent sperm motility that has material basis in homozygous or compound heterozygous mutation in the CATIP gene on chromosome 2q35.

Associated genes (1):
- CATIP (ciliogenesis associated TTC17 interacting protein): implicated, IAGP

Identifier: DOID:0112335
Synonyms: SPGF54
Parent terms: is a autosomal recessive disease; is a spermatogenic failure
